efflux
Homo sapiens, Harmonizome dataset GeneRIF Biological Term Annotations

Set type: biological term
Association: gene-biological term associations from literature-supported statements describing functions of genes
Measurement: association by literature curation

Genes (168):
ABCA1, ABCA7, ABCB1, ABCB4, ABCC1, ABCC10, ABCC2, ABCC3, ABCC4, ABCC5, ABCC6, ABCG1, ABCG2, ABCG4, ABCG5, ABCG8, ADIPOQ, ADORA2A, AHR, AKAP12, AKT1, ANO1, ANXA2, ANXA4, AOX1,
APAF1, APCS, APOA1, APOA2, APOC1, APOE, APP, AQP9, ARHGEF12, ARNT, ATP2B1, ATP2C1, ATP7A, ATP7B, BCL2L1, BID, CAMP, CASP3, CAV1, CD36, CDC42, CES1, CES3, CETP, CFTR,
CMA1, CNNM4, COX19, CP, CRP, CTSD, CYP27A1, FABP1, FASLG, FGF21, FKBP4, FLVCR1, GALR2, GDF15, GLI1, GPER1, GPR119, GPS2, HAMP, HCAR2, HDLC3, HEPH, HMOX1, HSP90B1, HVCN1,
IFNG, IGF1, IL10, IL1B, ITGAM, ITPR1, KCNA3, KCNA5, KCNH2, KCNJ5, KCNMA1, LAPTM4B, LCAT, LIPG, LRP1, LRP8, MDK, MIR125A, MIR19A, MIR27A, MIR27B, MIR758, MPO, MTOR, MYC,
MYD88, NAXE, NFE2L2, NKX2-1, NLRP3, NPC1L1, NR1H2, NR1H3, NR1I2, OSBPL8, P2RX7, PLA2G2A, PLIN2, PLTP, PON1, PPARA, PPARG, PTCH1, PTGS2, PTX3, PYCARD, RAB8A, RHOA, RIMS1, RIMS2,
SAA1, SCARB1, SCARB2, SCD, SCN5A, SCO1, SLC16A10, SLC16A2, SLC22A13, SLC22A6, SLC22A7, SLC22A8, SLC25A23, SLC25A24, SLC25A25, SLC26A4, SLC26A6, SLC2A1, SLC30A10, SLC3A2, SLC40A1, SLC41A1, SLC4A1, SLC5A5, SLC6A3,
SLC75A1, SLC7A11, SLC9A1, SLCO1B1, SLCO1B3, SNCA, SPTLC1, SREBF2, STXBP1, TLR2, TNF, TNFSF11, TNFSF15, UGT1A9, UNC13A, VLDLR, WRN, YRDC
